# Scleritis

Organism: Homo sapiens
Source: Harmonizome dataset DisGeNET Gene-Disease Associations
Set type: disease
Association: gene-disease associations curated from genetic association studies
Measurement: genetic association by data aggregation from genome-wide association and other genetic association studies

Genes (12):
- MYDGF (myeloid derived growth factor)
- IL17D (interleukin 17D)
- MBTPS2 (membrane bound transcription factor peptidase, site 2)
- KNTC1 (kinetochore associated 1)
- STAT1 (signal transducer and activator of transcription 1)
- PTPN22 (protein tyrosine phosphatase non-receptor type 22)
- ACE (angiotensin I converting enzyme)
- IL2 (interleukin 2)
- TNF (tumor necrosis factor)
- CTLA4 (cytotoxic T-lymphocyte associated protein 4)
- IL27 (interleukin 27)
- INSRR (insulin receptor related receptor)

Link: https://www.disgenet.org/browser/0/1/0/C1971635
